Curated Gene Ontology annotations of one organism
Evidence codes: IDA direct assay; IMP mutant phenotype

serine-type endopeptidase inhibitor activity (molecular function, GO:0004867)
- P82408 (Trypsin inhibitor 1): enables, IDA PMID:16336125
- P82409 (Trypsin inhibitor 2): enables, IMP PMID:16336125
- P82410 (Trypsin inhibitor 3): enables, IDA PMID:16336125

Organism: Momordica cochinchinensis
